Organism: Drosophila melanogaster
Source: FlyEnrichr library GO Biological Process 2018
Set type: genes annotated to a Gene Ontology biological process

Genes (12):
Diap2, Dif, dl, Dredd, Dro, imd, key, PGRP-LC, Rel, SPE, Tab2, Tak1

Gene list: positive regulation of biosynthetic process of antibacterial peptides active against Gram-negative bacteria (GO:0006964)
